Organism: Homo sapiens
Source: Enrichr library Rummagene transcription factors
Set type: gene sets mined from supplementary tables of open-access papers
Resource: https://rummagene.com/

Genes (294):
NDUFC2 NSFL1C RSPH3 SEC22B NDUFAF1 NUP54 ISY1-RAB43 GIPR TEFM GOLM2 ANTKMT TSSC4 ZBTB45 BLOC1S6 BANP ZMYM3 MBTPS2 SLC35A3 EXD2 GTF3C3 EDC4 RESF1 INTS5 NPAS3 MFSD12
GRPEL2 CTDSP2 THEM4 PSMF1 FOXN3 MKRN3 AAR2 MRPL58 TUT1 DPY19L4 AGK COMMD2 PDE1C RAB18 COQ3 SLC12A5 ZNF770 NSD2 ALG10 KIF22 EMC4 MRPS31 MECOM TMA16 DCP1A
CFAP298 TVP23B TVP23C-CDRT4 SNRNP27 SIRAL2 NDUFS7 ISY1 TNPO1 REXO4 UQCC6 EIF2D MED23 B4GALT7 TRDMT1 RUVBL1 PDGFB GBA1 TTC4 ZFHX3 TARS1 IPO4 SMG8 STX16 NOL12 ST6GALNAC6
LTN1 PYURF LSG1 TARS2 CPSF1 RNF6 AP1G1 TXN2 HDAC8 SNRPB SDHAF3 MRPL39 DSTYK CDK5RAP1 MED18 DPP9 GMEB2 WDR36 MRPS22 MRPL44 SAR1B CYP2A7 AQR MAN2C1 MRPL48
UTP3 PHKA2 CABLES2 FBXW8 CYREN TVP23C USPL1 ADPRHL1 YJU2 NXN VPS25 GOLGA3 CCDC97 CSTPP1 TMEM242 SELENOH PXK GBP3 TBC1D13 CHCHD2P9 OPA1 GBP2 KMT2A MRPL16 BBS1
DNAJC25 FAIM KRR1 PLEKHM3 DPAGT1 TNRC18 NUDCD3 ZNF205 EIF3F SLC39A3 SF3A3 TBC1D19 AURKAIP1 NEU3 ZER1 ALG10B FOXS1 CPLX2 ACSF3 MAD2L2 HOXC8 MEIS2 LMAN2 INO80B SCAND1
ZNF710 VPS51 RAD54L2 COX16 TMEM101 KLHDC9 PPP1R9B ALKBH3 AGO3 ATXN7L2 RUNX1 DDX1 MTR CCAR2 NDUFC2-KCTD14 FRA10AC1 ZNF341 GET4 ZNF579 WDR24 KLHL20 ZMPSTE24 MNAT1 ZC3HC1 NR1H2
NKAP RBM28 STOML2 NDUFA12 RRP15 CHCHD2 TRMU TEDC1 PLA2G7 DCAF10 SLC25A53 CAPNS1 RPS7 MTIF2 DRG2 DUS1L NRN1 BRWD3 NAA20 CD2BP2 TACO1 FBXO22 BMS1 MRPL1 TMEM128
HNRNPA1L3 AP5Z1 RPL29 OTUD7B BRF2 MTMR9 TMEM41A ZNF846 VPS45 GBP1 ARL6IP4 ZSCAN22 PGAM5 PCYT1A IFTAP CCNC MDGA1 ZFP62 TOR1AIP1 MTOR VPS13B SEC11A DHX33 PEMT AP3S2
COPS7B BAZ2A FEM1B DNAJC25-GNG10 LAS1L PRDM6 STX6 CCDC57 TLR6 CPPED1 EEFSEC SOX5 CHN2 ANXA2P2 CYP2A6 PHF21A ZNF827 MLEC RTTN ATG5 TOP3B ANKRD40 MTHFD2L TSLIG3B SEC13
MCOLN1 FZD1 ANXA2 ANAPC5 TMX4 RFX3 ZNF790 MCAT MTRF1 GTF3C5 NGB MRPL3 TSEN15 SLC33A1 IPPK WDR31 SEMA3A UBIAD1 CSTF2T PDCD2 MKRN2 ZNF462 HNRNPA1 SHOX2 CYP2A13
HNRNPA1L2 SNX16 POLR3B MEIG1 PRSS27 TUBGCP3 DDX55 RSPO2 TOR1B ACOT9 PGK1 RBBP5 TTC23L DMAP1 KCTD5 ATPAF1 SLC44A1 SLC39A13 MTERF4

Gene list: PMC6138639-41467 2018 6247 MOESM4 ESM.xlsx-S1 11 ZZZ3 ChIP-seq In shZZZ3-Nearest TSS ZZZ3
Study: PMC6138639
